Regulon: RVE8 binding targets (part 1 of 2)
Species: Arabidopsis thaliana
Database: Plant Cistrome DAP-seq (O'Malley et al. 2016)
Family: MYBrelated
Product: Homeodomain-like superfamily protein
GEO sample: GSM1925510
Assay: DAP-seq on native, methylated leaf genomic DNA
Peaks: 10676
Target rule: peak summit from 1,000 bp upstream to 200 bp downstream of the gene start

Genes with a peak near their start (4066):
3xHMG-box2, 4CL8, A/N-InvC, A/N-InvF, AAC1, AAO3, AAP8, AAR3, AATP1, ABCB11, ABCB28, ABCB6, ABCC1, ABCC15, ABCD1, ABCG10, ABCG11, ABCG2, ABCG3, ABCG31, ABCG42, ABCI14, ABCI8, ABF1, ABF2,
ABF4, ABI2, ABO5, ABS2, ACA10, ACA6, ACA8, ACBP2, ACD32.1, ACHT2, ACHT5, ACI1, ACP3, ACR4, ACR5, ACR9, ACS, ACT4, ACX1, ADF2, ADF3, ADH1, ADL6, ADNT1, ADS2,
ADSS, ADT4, AFH14, AFO, AGAL1, AGC2-1, AGD1, AGL102, AGL105, AGL18, AGL20, AGL21, AGL26, AGL28, AGL42, AGL43, AGL53, AGL54, AGL6, AGL61, AGL66, AGL80, AGL93, AGL94, AGP20,
AGP22, AGP31, AGP9, AGT3, AHP2, AIB, AIF1, AILP1, AK-HSDH II, ALA1, ALAAT2, ALD1, ALDH10A9, ALDH12A1, ALDH2B4, ALDH3H1, ALDH5F1, ALDH6B2, ALIS5, ALL1, ALN, ALP, ALPHA DOX2, ALY1, AMSH1,
AMT2, AMY3, ANAC026, AO4, AOP1, AOR, AOS, AP1, AP19, APC6, APK2A, APL, APP1, APRL4, APRL6, APRR2, APS1, APS4, APT2, ARA-2, ARABIDILLO-1, ARAC5, ARD1, ARF11, ARF17,
ARI15, ARI5, ARI7, ARLA1D, ARO3, ARP8, ArRABA1h, ARV2, ASA2, ASAT1, ASG1, ASG8, ASIL1, ASL15, AST56, ASY1, AT-HSFB2B, AT1G01390, AT1G01471, AT1G01490, AT1G01640, AT1G01980, AT1G02290, AT1G02300, AT1G02420,
AT1G02540, AT1G02550, AT1G02600, AT1G02660, AT1G02670, AT1G02760, AT1G02952, AT1G03230, AT1G03350, AT1G03370, AT1G03640, AT1G03687, AT1G03760, AT1G04150, AT1G04320, AT1G04330, AT1G04360, AT1G04420, AT1G04470, AT1G04480, AT1G04570, AT1G04650, AT1G04770, AT1G05250, AT1G05291,
AT1G05330, AT1G05370, AT1G05550, AT1G05577, AT1G05970, AT1G05980, AT1G05990, AT1G06090, AT1G06100, AT1G06470, AT1G06700, AT1G06890, AT1G06990, AT1G07040, AT1G07050, AT1G07135, AT1G07680, AT1G07690, AT1G07700, AT1G08032, AT1G08035, AT1G08315, AT1G08760, AT1G08800, AT1G08910,
AT1G09010, AT1G09170, AT1G09176, AT1G09195, AT1G09200, AT1G09680, AT1G09920, AT1G10000, AT1G10090, AT1G10140, AT1G10280, AT1G10350, AT1G10410, AT1G10530, AT1G10660, AT1G10747, AT1G11145, AT1G11160, AT1G11170, AT1G11210, AT1G11320, AT1G11362, AT1G11620, AT1G11630, AT1G11640,
AT1G11660, AT1G11925, AT1G11950, AT1G11990, AT1G12030, AT1G12080, AT1G12660, AT1G12663, AT1G12938, AT1G13130, AT1G13160, AT1G13360, AT1G13390, AT1G13609, AT1G13670, AT1G13720, AT1G13930, AT1G14250, AT1G14260, AT1G14390, AT1G14460, AT1G14470, AT1G14600, AT1G14686, AT1G14688,
AT1G14890, AT1G14940, AT1G15015, AT1G15060, AT1G15125, AT1G15590, AT1G15757, AT1G15890, AT1G16260, AT1G16270, AT1G16750, AT1G16840, AT1G16940, AT1G16960, AT1G17150, AT1G17360, AT1G17410, AT1G17540, AT1G17545, AT1G17665, AT1G17940, AT1G17960, AT1G17970, AT1G18735, AT1G18810,
AT1G18850, AT1G19160, AT1G19170, AT1G19320, AT1G19370, AT1G19400, AT1G19530, AT1G19690, AT1G19740, AT1G19900, AT1G19960, AT1G19990, AT1G20030, AT1G20070, AT1G20120, AT1G20240, AT1G20250, AT1G20490, AT1G20640, AT1G20691, AT1G20750, AT1G20790, AT1G20795, AT1G21080, AT1G21090,
AT1G21420, AT1G21475, AT1G21660, AT1G21670, AT1G21680, AT1G21695, AT1G21810, AT1G21830, AT1G21835, AT1G22030, AT1G22120, AT1G22140, AT1G22250, AT1G22570, AT1G22630, AT1G22670, AT1G22700, AT1G22750, AT1G22767, AT1G23037, AT1G23140, AT1G23205, AT1G23510, AT1G23520, AT1G23530,
AT1G23700, AT1G23724, AT1G23750, AT1G24110, AT1G24160, AT1G24210, AT1G24220, AT1G24250, AT1G24440, AT1G24580, AT1G24600, AT1G25240, AT1G25422, AT1G25472, AT1G25480, AT1G26090, AT1G26130, AT1G26410, AT1G26450, AT1G26590, AT1G26610, AT1G26620, AT1G26665, AT1G26720, AT1G26797,
AT1G26920, AT1G27020, AT1G27090, AT1G27220, AT1G27240, AT1G27270, AT1G27530, AT1G27540, AT1G27595, AT1G27640, AT1G27820, AT1G28060, AT1G28100, AT1G28140, AT1G28190, AT1G28240, AT1G28305, AT1G28306, AT1G28630, AT1G28930, AT1G28940, AT1G28950, AT1G29010, AT1G29020, AT1G29090,
AT1G29110, AT1G29180, AT1G29357, AT1G29580, AT1G29670, AT1G29785, AT1G29790, AT1G30240, AT1G30280, AT1G30320, AT1G30350, AT1G30740, AT1G31040, AT1G31090, AT1G31250, AT1G31270, AT1G31319, AT1G31335, AT1G31530, AT1G31772, AT1G31850, AT1G31990, AT1G32020, AT1G32030, AT1G32090,
AT1G32420, AT1G32520, AT1G32710, AT1G32860, AT1G33055, AT1G33170, AT1G33320, AT1G33760, AT1G33770, AT1G33780, AT1G33940, AT1G33970, AT1G34220, AT1G34280, AT1G34300, AT1G34360, AT1G34844, AT1G35150, AT1G35183, AT1G35461, AT1G35510, AT1G35617, AT1G35830, AT1G36060, AT1G36150,
AT1G36320, AT1G36350, AT1G36925, AT1G42525, AT1G42960, AT1G42980, AT1G43140, AT1G44020, AT1G44050, AT1G44080, AT1G44094, AT1G44180, AT1G44191, AT1G44835, AT1G44890, AT1G45160, AT1G45163, AT1G45165, AT1G45229, AT1G45242, AT1G45244, AT1G46336, AT1G47400, AT1G47410, AT1G47470,
AT1G47495, AT1G47540, AT1G47610, AT1G47730, AT1G47786, AT1G47810, AT1G47940, AT1G48090, AT1G48100, AT1G48330, AT1G48490, AT1G48560, AT1G48598, AT1G48745, AT1G48820, AT1G48950, AT1G48990, AT1G49210, AT1G49220, AT1G49230, AT1G49330, AT1G49360, AT1G49460, AT1G49490, AT1G49560,
AT1G49570, AT1G49580, AT1G49840, AT1G49900, AT1G50000, AT1G50340, AT1G50350, AT1G50410, AT1G50660, AT1G50790, AT1G50920, AT1G50970, AT1G51090, AT1G51355, AT1G51610, AT1G51900, AT1G51930, AT1G52140, AT1G52191, AT1G52200, AT1G52342, AT1G52343, AT1G52347, AT1G52360, AT1G52370,
AT1G52490, AT1G52615, AT1G52618, AT1G52710, AT1G52720, AT1G52750, AT1G52780, AT1G52860, AT1G52870, AT1G52950, AT1G53039, AT1G53050, AT1G53100, AT1G53110, AT1G53233, AT1G53250, AT1G53265, AT1G53282, AT1G53420, AT1G53450, AT1G53460, AT1G53710, AT1G54095, AT1G54217, AT1G54410,
AT1G54420, AT1G54575, AT1G54640, AT1G54740, AT1G54775, AT1G54920, AT1G55000, AT1G55207, AT1G55260, AT1G55340, AT1G55430, AT1G55760, AT1G55950, AT1G56030, AT1G56270, AT1G56300, AT1G56380, AT1G56385, AT1G56400, AT1G56418, AT1G56610, AT1G57590, AT1G57710, AT1G57760, AT1G57777,
AT1G57780, AT1G57790, AT1G57906, AT1G57980, AT1G58050, AT1G58055, AT1G58060, AT1G58070, AT1G58110, AT1G58120, AT1G58122, AT1G58390, AT1G59550, AT1G59740, AT1G59790, AT1G59833, AT1G59835, AT1G60000, AT1G60060, AT1G60240, AT1G60320, AT1G60410, AT1G60505, AT1G60580, AT1G60590,
AT1G60680, AT1G60900, AT1G61060, AT1G61065, AT1G61095, AT1G61097, AT1G61105, AT1G61160, AT1G61190, AT1G61260, AT1G61350, AT1G61490, AT1G61600, AT1G61670, AT1G61750, AT1G61795, AT1G62070, AT1G62240, AT1G62270, AT1G62310, AT1G62610, AT1G62770, AT1G62863, AT1G62880, AT1G62950,
AT1G63105, AT1G63480, AT1G63560, AT1G63660, AT1G63720, AT1G63810, AT1G63880, AT1G63950, AT1G64100, AT1G64150, AT1G64370, AT1G64380, AT1G64420, AT1G64430, AT1G64470, AT1G64625, AT1G64680, AT1G64710, AT1G64870, AT1G64890, AT1G65090, AT1G65200, AT1G65270, AT1G65481, AT1G65483,
AT1G65907, AT1G65950, AT1G66235, AT1G66300, AT1G66310, AT1G66320, AT1G66460, AT1G66620, AT1G66830, AT1G66855, AT1G66870, AT1G67025, AT1G67190, AT1G67325, AT1G67330, AT1G67390, AT1G67455, AT1G67460, AT1G67470, AT1G67510, AT1G67623, AT1G67660, AT1G67850, AT1G68260, AT1G68330,
AT1G68390, AT1G68430, AT1G68500, AT1G68552, AT1G68568, AT1G68580, AT1G68700, AT1G68730, AT1G68820, AT1G68920, AT1G68935, AT1G69250, AT1G69360, AT1G69572, AT1G69610, AT1G69650, AT1G69818, AT1G69825, AT1G69828, AT1G70020, AT1G70040, AT1G70110, AT1G70120, AT1G70150, AT1G70180,
AT1G70200, AT1G70390, AT1G70640, AT1G70650, AT1G70780, AT1G70782, AT1G70810, AT1G70820, AT1G70880, AT1G70944, AT1G70990, AT1G71000, AT1G71060, AT1G71140, AT1G71370, AT1G71450, AT1G71460, AT1G71480, AT1G71810, AT1G71910, AT1G71980, AT1G72080, AT1G72090, AT1G72110, AT1G72120,
AT1G72130, AT1G72190, AT1G72270, AT1G72730, AT1G72852, AT1G72855, AT1G73210, AT1G73325, AT1G73390, AT1G73602, AT1G73630, AT1G73940, AT1G74360, AT1G74470, AT1G74490, AT1G74830, AT1G74940, AT1G75140, AT1G75150, AT1G75160, AT1G75180, AT1G75190, AT1G75230, AT1G75370, AT1G75460,
AT1G75510, AT1G75640, AT1G75650, AT1G75670, AT1G75710, AT1G75760, AT1G75770, AT1G75800, AT1G75810, AT1G75920, AT1G75960, AT1G76140, AT1G76210, AT1G76270, AT1G76280, AT1G76350, AT1G76360, AT1G76510, AT1G76590, AT1G76954, AT1G77020, AT1G77145, AT1G77220, AT1G77600, AT1G77700,
AT1G77855, AT1G78010, AT1G78260, AT1G78450, AT1G78500, AT1G78760, AT1G79010, AT1G79150, AT1G79520, AT1G79529, AT1G79720, AT1G80400, AT1G80450, AT1G80510, AT1G80831, AT1G80850, AT2G01010, AT2G01020, AT2G01021, AT2G01023, AT2G01250, AT2G01300, AT2G01330, AT2G01818, AT2G01820,
AT2G01913, AT2G02490, AT2G02590, AT2G02680, AT2G02690, AT2G02700, AT2G02720, AT2G02870, AT2G02880, AT2G03230, AT2G03260, AT2G03380, AT2G03430, AT2G03460, AT2G03490, AT2G03560, AT2G03565, AT2G03640, AT2G03913, AT2G04045, AT2G04046, AT2G04090, AT2G04100, AT2G04115, AT2G04370,
AT2G04480, AT2G04700, AT2G04750, AT2G04790, AT2G04850, AT2G04860, AT2G04870, AT2G04925, AT2G04930, AT2G05294, AT2G05330, AT2G05350, AT2G05500, AT2G05510, AT2G05540, AT2G05632, AT2G05635, AT2G06090, AT2G07020, AT2G07687, AT2G08986, AT2G11522, AT2G11891, AT2G12400, AT2G12405,
AT2G12475, AT2G12646, AT2G12900, AT2G12905, AT2G12935, AT2G13510, AT2G13623, AT2G14110, AT2G14290, AT2G14700, AT2G14835, AT2G15010, AT2G15260, AT2G15440, AT2G15560, AT2G15860, AT2G15930, AT2G15950, AT2G15960, AT2G16005, AT2G16050, AT2G16190, AT2G16220, AT2G16365, AT2G16460,
AT2G16490, AT2G16505, AT2G16580, AT2G16620, AT2G17110, AT2G17442, AT2G17525, AT2G17590, AT2G17785, AT2G17845, AT2G17860, AT2G17880, AT2G17920, AT2G18070, AT2G18180, AT2G18240, AT2G18590, AT2G18940, AT2G19000, AT2G19146, AT2G19320, AT2G19410, AT2G19440, AT2G19572, AT2G19582,
AT2G19730, AT2G19802, AT2G19980, AT2G20070, AT2G20270, AT2G20330, AT2G20350, AT2G20360, AT2G20390, AT2G20400, AT2G20463, AT2G20605, AT2G20780, AT2G20784, AT2G20920, AT2G21010, AT2G21130, AT2G21195, AT2G21200, AT2G21210, AT2G21230, AT2G21235, AT2G21237, AT2G21340, AT2G21520,
AT2G21530, AT2G21580, AT2G21920, AT2G22030, AT2G22145, AT2G22345, AT2G22482, AT2G22510, AT2G22720, AT2G22730, AT2G22750, AT2G22905, AT2G22930, AT2G22942, AT2G22955, AT2G23067, AT2G23093, AT2G23321, AT2G23348, AT2G23390, AT2G23672, AT2G23690, AT2G23910, AT2G23945, AT2G23970,
AT2G24030, AT2G24240, AT2G24250, AT2G24285, AT2G24290, AT2G24600, AT2G24670, AT2G24800, AT2G24810, AT2G24860, AT2G24870, AT2G24880, AT2G24950, AT2G25185, AT2G25450, AT2G25730, AT2G25920, AT2G26270, AT2G26360, AT2G26370, AT2G26470, AT2G26790, AT2G26800, AT2G26940, AT2G27200,
AT2G27240, AT2G27260, AT2G27385, AT2G27500, AT2G27660, AT2G27780, AT2G27800, AT2G27950, AT2G28010, AT2G28040, AT2G28080, AT2G28220, AT2G28240, AT2G28510, AT2G28540, AT2G28720, AT2G29060, AT2G29620, AT2G29670, AT2G29790, AT2G29800, AT2G29970, AT2G29995, AT2G30020, AT2G30032,
AT2G30160, AT2G30190, AT2G30220, AT2G30300, AT2G30430, AT2G30460, AT2G30530, AT2G30600, AT2G30660, AT2G30720, AT2G31005, AT2G31010, AT2G31040, AT2G31140, AT2G31370, AT2G31410, AT2G31945, AT2G32110, AT2G32130, AT2G32210, AT2G32280, AT2G32315, AT2G32520, AT2G32710, AT2G32970,
AT2G33160, AT2G33280, AT2G33300, AT2G33390, AT2G33400, AT2G33410, AT2G33510, AT2G33620, AT2G33760, AT2G33830, AT2G33850, AT2G34030, AT2G34140, AT2G34300, AT2G34700, AT2G34890, AT2G34990, AT2G35155, AT2G35250, AT2G35260, AT2G36090, AT2G36110, AT2G36320, AT2G36325, AT2G36410,
AT2G36470, AT2G36630, AT2G36695, AT2G36730, AT2G36780, AT2G36792, AT2G36950, AT2G36970, AT2G37050, AT2G37140, AT2G37200, AT2G37220, AT2G37230, AT2G37370, AT2G37478, AT2G37480, AT2G37580, AT2G37585, AT2G37890, AT2G38150, AT2G38180, AT2G38330, AT2G38350, AT2G38370, AT2G38390,
AT2G38465, AT2G38510, AT2G38544, AT2G38550, AT2G38905, AT2G39040, AT2G39710, AT2G39920, AT2G39980, AT2G40081, AT2G40130, AT2G40240, AT2G40310, AT2G40350, AT2G40460, AT2G40480, AT2G40620, AT2G40630, AT2G40660, AT2G40745, AT2G40980, AT2G41060, AT2G41190, AT2G41200, AT2G41415,
AT2G41670, AT2G41705, AT2G41930, AT2G42040, AT2G42340, AT2G42350, AT2G42365, AT2G42425, AT2G42460, AT2G42470, AT2G42480, AT2G42485, AT2G42660, AT2G42760, AT2G42835, AT2G42900, AT2G42990, AT2G43200, AT2G43210, AT2G43440, AT2G43445, AT2G43535, AT2G43550, AT2G43600, AT2G43660,
AT2G43670, AT2G43850, AT2G43860, AT2G44140, AT2G44250, AT2G44290, AT2G44370, AT2G44530, AT2G44798, AT2G45020, AT2G45180, AT2G45434, AT2G45685, AT2G45730, AT2G45850, AT2G45990, AT2G46060, AT2G46170, AT2G46192, AT2G46230, AT2G46493, AT2G46540, AT2G46550, AT2G46560, AT2G46572,
AT2G46580, AT2G46662, AT2G47090, AT2G47280, AT2G47390, AT2G47440, AT2G47870, AT2G47880, AT2G47890, AT3G01085, AT3G01190, AT3G01202, AT3G01230, AT3G01240, AT3G01260, AT3G01270, AT3G01310, AT3G01430, AT3G01850, AT3G01860, AT3G01880, AT3G01960, AT3G02120, AT3G02250, AT3G02290,
AT3G02460, AT3G02630, AT3G02840, AT3G02890, AT3G03000, AT3G03272, AT3G03400, AT3G03440, AT3G03852, AT3G03880, AT3G04010, AT3G04020, AT3G04140, AT3G04440, AT3G04540, AT3G04545, AT3G04550, AT3G04732, AT3G04840, AT3G05050, AT3G05130, AT3G05193, AT3G05220, AT3G05440, AT3G05470,
AT3G05600, AT3G05602, AT3G05640, AT3G05830, AT3G05858, AT3G05932, AT3G05936, AT3G05937, AT3G05940, AT3G06000, AT3G06145, AT3G06150, AT3G06170, AT3G06310, AT3G06320, AT3G06410, AT3G06660, AT3G06970, AT3G06980, AT3G07030, AT3G07400, AT3G07460, AT3G07510, AT3G07550, AT3G07660,
AT3G07760, AT3G07830, AT3G07840, AT3G08020, AT3G08520, AT3G08570, AT3G08610, AT3G08620, AT3G08870, AT3G08880, AT3G09100, AT3G09160, AT3G09470, AT3G09490, AT3G09510, AT3G09540, AT3G09550, AT3G10030, AT3G10035, AT3G10040, AT3G10116, AT3G10120, AT3G10185, AT3G10195, AT3G10200,
AT3G10310, AT3G10460, AT3G10770, AT3G10780, AT3G10970, AT3G10974, AT3G11130, AT3G11150, AT3G11460, AT3G11500, AT3G11505, AT3G11590, AT3G11591, AT3G11630, AT3G11720, AT3G11760, AT3G11780, AT3G11800, AT3G11825, AT3G11830, AT3G11850, AT3G11860, AT3G12020, AT3G12040, AT3G12290,
AT3G12340, AT3G12710, AT3G12830, AT3G12915, AT3G12930, AT3G12965, AT3G13000, AT3G13120, AT3G13226, AT3G13228, AT3G13370, AT3G13410, AT3G13420, AT3G13433, AT3G13525, AT3G13610, AT3G13670, AT3G13820, AT3G14030, AT3G14170, AT3G14172, AT3G14320, AT3G14452, AT3G14560, AT3G14820,
AT3G14960, AT3G15110, AT3G15111, AT3G15251, AT3G15358, AT3G15440, AT3G15450, AT3G15570, AT3G15578, AT3G15720, AT3G15740, AT3G15750, AT3G15830, AT3G15900, AT3G15920, AT3G15930, AT3G16010, AT3G16040, AT3G16180, AT3G16310, AT3G16432, AT3G16560, AT3G16580, AT3G16712, AT3G17120,
AT3G17225, AT3G17250, AT3G17261, AT3G17265, AT3G17450, AT3G17770, AT3G17780, AT3G17800, AT3G17920, AT3G18020, AT3G18060, AT3G18150, AT3G18580, AT3G18790, AT3G18840, AT3G18950, AT3G19010, AT3G19030, AT3G19035, AT3G19055, AT3G19274, AT3G19320, AT3G19330, AT3G19360, AT3G19430,
AT3G19520, AT3G19560, AT3G19620, AT3G19740, AT3G20015, AT3G20030, AT3G20220, AT3G20300, AT3G20362, AT3G20365, AT3G20395, AT3G20450, AT3G20530, AT3G20590, AT3G20610, AT3G20640, AT3G20800, AT3G20920, AT3G20930, AT3G21140, AT3G21338, AT3G21351, AT3G21450, AT3G21470, AT3G21650,
AT3G21680, AT3G21690, AT3G21755, AT3G21770, AT3G21805, AT3G21810, AT3G21910, AT3G21970, AT3G22053, AT3G22142, AT3G22150, AT3G22160, AT3G22230, AT3G22260, AT3G22345, AT3G22421, AT3G22430, AT3G22490, AT3G22810, AT3G22850, AT3G22961, AT3G23060, AT3G23260, AT3G23270, AT3G23330,
AT3G23605, AT3G23620, AT3G23910, AT3G23950, AT3G23955, AT3G23960, AT3G24065, AT3G24080, AT3G24510, AT3G24513, AT3G24615, AT3G24640, AT3G24670, AT3G24750, AT3G24790, AT3G25090, AT3G25120, AT3G25270, AT3G25280, AT3G25290, AT3G25400, AT3G25410, AT3G25640, AT3G25805, AT3G26000,
AT3G26100, AT3G26130, AT3G26510, AT3G26511, AT3G26590, AT3G26782, AT3G26880, AT3G26910, AT3G27090, AT3G27120, AT3G27210, AT3G27240, AT3G27290, AT3G27320, AT3G27390, AT3G27425, AT3G27800, AT3G27809, AT3G27870, AT3G27880, AT3G28020, AT3G28120, AT3G28270, AT3G28310, AT3G28440,
AT3G28570, AT3G28640, AT3G28660, AT3G28680, AT3G28710, AT3G28715, AT3G28880, AT3G28940, AT3G29075, AT3G29152, AT3G29635, AT3G30345, AT3G30390, AT3G30456, AT3G30778, AT3G30845, AT3G31430, AT3G32940, AT3G41979, AT3G42155, AT3G42160, AT3G42770, AT3G42780, AT3G42970, AT3G43240,
AT3G43430, AT3G43431, AT3G43500, AT3G43520, AT3G43670, AT3G43710, AT3G43722, AT3G43740, AT3G43750, AT3G43833, AT3G43880, AT3G43930, AT3G44100, AT3G44280, AT3G44610, AT3G44710, AT3G44980, AT3G45200, AT3G45210, AT3G45242, AT3G45243, AT3G45430, AT3G45540, AT3G45620, AT3G45670,
AT3G45730, AT3G45760, AT3G45920, AT3G46390, AT3G46400, AT3G46470, AT3G46600, AT3G46610, AT3G46630, AT3G46666, AT3G46700, AT3G46850, AT3G47010, AT3G47020, AT3G47080, AT3G47590, AT3G47800, AT3G47920, AT3G47980, AT3G48185, AT3G48440, AT3G48490, AT3G48745, AT3G48860, AT3G48970,
AT3G49070, AT3G49307, AT3G49510, AT3G49520, AT3G49550, AT3G49551, AT3G49560, AT3G49610, AT3G49630, AT3G49710, AT3G49720, AT3G49770, AT3G49890, AT3G49980, AT3G50020, AT3G50040, AT3G50120, AT3G50123, AT3G50140, AT3G50210, AT3G50580, AT3G50764, AT3G50940, AT3G51090, AT3G51230,
AT3G51265, AT3G51320, AT3G51325, AT3G51400, AT3G51500, AT3G51700, AT3G52790, AT3G52941, AT3G52950, AT3G53065, AT3G53250, AT3G53680, AT3G53740, AT3G53930, AT3G53990, AT3G54400, AT3G54550, AT3G54570, AT3G54580, AT3G54750, AT3G54760, AT3G55060, AT3G55070, AT3G55190, AT3G55252,
AT3G55410, AT3G55573, AT3G55580, AT3G55640, AT3G55650, AT3G55795, AT3G56030, AT3G56050, AT3G56880, AT3G56930, AT3G57120, AT3G57160, AT3G57200, AT3G57440, AT3G57620, AT3G57750, AT3G57770, AT3G58050, AT3G58080, AT3G58110, AT3G58250, AT3G58290, AT3G58300, AT3G58330, AT3G58560,
AT3G58580, AT3G58660, AT3G58676, AT3G58690, AT3G58795, AT3G58960, AT3G59020, AT3G59110, AT3G59120, AT3G59170, AT3G59180, AT3G59240, AT3G59340, AT3G59350, AT3G59480, AT3G59490, AT3G59570, AT3G59620, AT3G59750, AT3G59923, AT3G59940, AT3G60150, AT3G60318, AT3G60380, AT3G60440,
AT3G60700, AT3G60750, AT3G60850, AT3G60910, AT3G60961, AT3G61080, AT3G61118, AT3G61170, AT3G61180, AT3G61290, AT3G61500, AT3G61571, AT3G61720, AT3G61770, AT3G61900, AT3G61962, AT3G62010, AT3G62060, AT3G62160, AT3G62320, AT3G62350, AT3G62540, AT3G62550, AT3G62560, AT3G62870,
AT3G62940, AT3G63006, AT3G66654, AT4G00070, AT4G00124, AT4G00390, AT4G00420, AT4G00870, AT4G00893, AT4G00895, AT4G00920, AT4G01030, AT4G01090, AT4G01240, AT4G01575, AT4G01670, AT4G01760, AT4G02200, AT4G02690, AT4G02733, AT4G02750, AT4G02910, AT4G03150, AT4G03410, AT4G03565,
AT4G03600, AT4G03610, AT4G03740, AT4G03811, AT4G04190, AT4G04340, AT4G04601, AT4G04730, AT4G04745, AT4G04775, AT4G05060, AT4G05070, AT4G05071, AT4G05150, AT4G05220, AT4G05230, AT4G05260, AT4G05460, AT4G05494, AT4G07675, AT4G08028, AT4G08035, AT4G08190, AT4G08263, AT4G08270,
AT4G08400, AT4G08460, AT4G08530, AT4G08850, AT4G08874, AT4G08875, AT4G09110, AT4G09150, AT4G09300, AT4G09462, AT4G10080, AT4G10150, AT4G10160, AT4G10200, AT4G10290, AT4G10330, AT4G10500, AT4G10600, AT4G10620, AT4G10695, AT4G10730, AT4G10810, AT4G10815, AT4G10820, AT4G10870,
AT4G11000, AT4G11040, AT4G11190, AT4G11270, AT4G11560, AT4G11570, AT4G11655, AT4G11750, AT4G11770, AT4G11810, AT4G11900, AT4G11911, AT4G11930, AT4G11970, AT4G11985, AT4G12070, AT4G12100, AT4G12140, AT4G12170, AT4G12220, AT4G12230, AT4G12290, AT4G12334, AT4G12382, AT4G12405,
AT4G12680, AT4G12750, AT4G12760, AT4G12810, AT4G12900, AT4G12930, AT4G12940, AT4G12980, AT4G13000, AT4G13010, AT4G13040, AT4G13060, AT4G13100, AT4G13180, AT4G13360, AT4G13370, AT4G13490, AT4G13505, AT4G13580, AT4G13600, AT4G13690, AT4G13780, AT4G13790, AT4G13840, AT4G13968,
AT4G13970, AT4G14020, AT4G14103, AT4G14160, AT4G14200, AT4G14230, AT4G14260, AT4G14270, AT4G14305, AT4G14720, AT4G14740, AT4G14780, AT4G14810, AT4G14815, AT4G14820, AT4G15080, AT4G15160, AT4G15610, AT4G15640, AT4G15650, AT4G15680, AT4G15690, AT4G15720, AT4G15740, AT4G16000,
AT4G16141, AT4G16146, AT4G16195, AT4G16230, AT4G16563, AT4G16630, AT4G16680, AT4G16750, AT4G16880, AT4G16920, AT4G17210, AT4G17215, AT4G17280, AT4G17486, AT4G17610, AT4G17612, AT4G17670, AT4G17713, AT4G17780, AT4G17940, AT4G17998, AT4G18000, AT4G18080, AT4G18220, AT4G18230
